# epidermolysis bullosa

Organism: Homo sapiens
Source: Rat Genome Database disease ontology annotations
Evidence codes: EXP inferred from experiment; IAGP association of genotype and phenotype

A vesiculobullous skin disease that is characterized by formation of blisters with only minor skin trauma, which can cause widespread wounds, dehydration, electrolyte abnormalities, and severe infection, frequently develops_from mutations in connective tissue elements, including genes encoding keratin, collagen, and laminin.

Genes annotated directly (6):
- LAMB3 (laminin subunit beta 3): IAGP from ClinVar PMID:25741868
- ITGA6 (integrin subunit alpha 6): IAGP from ClinVar PMID:25741868
- EXPH5 (exophilin 5): EXP from CTD
- KRT14 (keratin 14): IAGP from ClinVar PMID:25741868
- COL7A1 (collagen type VII alpha 1 chain): IAGP from ClinVar PMID:25741868
- ITGB4 (integrin subunit beta 4): EXP from CTD PMID:18348258

Further genes annotated to more specific terms (26):
PLEC, IGFBP3, KLHL24, COL17A1, GRIP1, MYO6, DST, CATSPERQ, DSP, LOC130001338, FERMT1, EPN3, LAMA3, PARP10, DCUN1D2, RP1L1, SLC2A1, GPR33, MMP9, BCLAF1, PKP1, KRT5, CD151, LAMC2, ITGA3,
MMP1

Identifier: DOID:2730
Synonyms: acantholysis bullosa
Parent terms: is a vesiculobullous skin disease; is a Skin Abnormalities; is a Genetic Skin Diseases
Child terms with annotated genes: Kindler syndrome (1); junctional epidermolysis bullosa (10); epidermolysis bullosa simplex (18); epidermolysis bullosa dystrophica (7); Epidermolysis Bullosa, Lethal Acantholytic (1)
